# CADDS

Organism: Homo sapiens
Source: Orphanet rare diseases and associated genes

CADDS is a rare, genetic, neurometabolic disease characterized by severe intrauterine growth retardation, failure to thrive, profound neonatal hypotonia, severe global development delay, elevated very long chain fatty acids in plasma, and neonatal cholestasis leading to hepatic failure and death. Other features include ocular abnormalities (e.g. blindness and cataracts), sensorineural deafness, seizures, and abnormal brain morphology (notably delayed CNS myelination and ventriculomegaly).

Associated genes (2):
- BCAP31 (B cell receptor associated protein 31): role in the phenotype, PMID:22994209
- ABCD1 (ATP binding cassette subfamily D member 1): role in the phenotype, PMID:11992258 PMID:22994209

Identifier: ORPHA:369942
Parent terms: is a Developmental anomaly of metabolic origin; is a Peroxisomal disease; is a Leukodystrophy; is a Neurometabolic disease; is a Rare metabolic liver disease
